multiple types of congenital heart defects 6
Homo sapiens, Rat Genome Database disease ontology annotations

A congenital heart disease that is characterized by a congenital cardiac malformation characterized by atrioventricular concordance and ventriculoarterial discordance and that has material basis in heterozygous mutation in the GDF1 gene on chromosome 19p13.

Identifier: DOID:0060772
Synonyms: CHTD6; congenital heart defects, multiple types, 6; dextro-looped transposition of the great arteries 3; DTGA3
Parent terms: is a autosomal dominant disease; is a dextro-looped transposition of the great arteries; is a Congenital Heart Defects, Multiple Types
Evidence codes: IAGP association of genotype and phenotype

Genes annotated directly (1):
- GDF1 (growth differentiation factor 1): IAGP from OMIM
